Organism: Caenorhabditis elegans
Source: Gene Ontology annotations
Aspect: biological process
Evidence codes: IBA biological aspect of ancestor; IEA electronic annotation

Genes annotated directly (2):
- pars-1 (proline--tRNA ligase): involved in, IEA; IBA
- pars-2 (Anticodon-binding domain-containing protein;Proline--tRNA ligase;putative proline--tRNA ligase, mitochondrial): involved in, IEA; IBA

GO term: prolyl-tRNA aminoacylation
The process of coupling proline to prolyl-tRNA, catalyzed by prolyl-tRNA synthetase. The prolyl-tRNA synthetase is a class-II synthetase. The activated amino acid is transferred to the 3'-OH group of a methionine-accetping tRNA.
Identifier: GO:0006433
Parent terms: is a tRNA aminoacylation for protein translation
